Organism: Drosophila melanogaster
Source: Alliance of Genome Resources disease annotations

Associated genes (4):
- Cat (Catalase): implicated, CEA (Cat<n1>) PMID:39680672
- Nhe2 (Na[+]/H[+] hydrogen exchanger 2): implicated, CEA (P{KK102518}unspecified) PMID:31364377
- Pvr (PDGF- and VEGF-receptor related): implicated, CEA (P{UASp-Pvr.λ}unspecified) PMID:38336808
- yki (yorkie): implicated, CEA (P{UAS-yki.S111A.S168A.S250A.V5}unspecified) PMID:38336808

Further genes annotated to more specific terms (13):
CG10939, Toll-9, ClC-c, cd, Tehao, Pxt, Prestin, Tollo, CAH1, cysu, CG10211, Ocrl, Tl

Disease: nephrolithiasis
A kidney disease characterized by the formation of stoney concentrations in the kidneys.
Identifier: DOID:585
Synonyms: calcium oxalate urolithiasis; calculus of kidney and ureter; stone - kidney/ureter; UAN
Parent terms: is a urolithiasis; is a kidney disease
Child terms with annotated genes: Dent disease (2); calcium oxalate nephrolithiasis (8); uric acid nephrolithiasis (4)
